Gene list: CDH11
Species: Homo sapiens
Database: Harmonizome dataset Pathway Commons Protein-Protein Interactions
Description: cadherin 11, type 2, OB-cadherin (osteoblast). This gene encodes a type II classical cadherin from the cadherin superfamily, integral membrane proteins that mediate calcium-dependent cell-cell adhesion. Mature cadherin proteins are composed of a large N-terminal extracellular domain, a single membrane-spanning domain, and a small, highly conserved C-terminal cytoplasmic domain. Type II (atypical) cadherins are defined based on their lack of a HAV cell adhesion recognition sequence specific to type I cadherins. Expression of this particular cadherin in osteoblastic cell lines, and its upregulation during differentiation, suggests a specific function in bone development and maintenance. [provided by RefSeq, Jul 2008] (NCBI Entrez Gene Database, 1009)
Link: http://www.ncbi.nlm.nih.gov/gene/1009
Set type: interacting protein
Association: protein-protein associations from low-throughput or high-throughput protein-protein interaction data
Measurement: association by data aggregation

Genes (17):
- CTNND1 (catenin delta 1)
- ERBB2 (erb-b2 receptor tyrosine kinase 2)
- CDH2 (cadherin 2)
- CTNNB1 (catenin beta 1)
- PTPN1 (protein tyrosine phosphatase non-receptor type 1)
- ERBB3 (erb-b2 receptor tyrosine kinase 3)
- CSNK2A2 (casein kinase 2 alpha 2)
- CSNK2B (casein kinase 2 beta)
- CSNK2A1 (casein kinase 2 alpha 1)
- ERBB4 (erb-b2 receptor tyrosine kinase 4)
- ATF7IP (activating transcription factor 7 interacting protein)
- EGFR (epidermal growth factor receptor)
- CTNND2 (catenin delta 2)
- FER (FER tyrosine kinase)
- SRC (SRC proto-oncogene, non-receptor tyrosine kinase)
- FYN (FYN proto-oncogene, Src family tyrosine kinase)
- CRK (CRK proto-oncogene, adaptor protein)
